Set: DG(18:1n9/0:0/22:5n3)
Species: Homo sapiens
Database: Harmonizome dataset HMDB Metabolites of Enzymes
Link: http://www.hmdb.ca/metabolites/HMDB56214
Set type: metabolite
Association: protein-metabolite associations by manual literature curation
Measurement: association by literature curation

Genes (108):
- SGMS1 (sphingomyelin synthase 1)
- PITPNM1 (phosphatidylinositol transfer protein membrane associated 1)
- PNLIPRP1 (pancreatic lipase related protein 1)
- PNPLA3 (patatin like domain 3, 1-acylglycerol-3-phosphate O-acyltransferase)
- DGAT1 (diacylglycerol O-acyltransferase 1)
- VAV2 (vav guanine nucleotide exchange factor 2)
- MOGAT1 (monoacylglycerol O-acyltransferase 1)
- AWAT2 (acyl-CoA wax alcohol acyltransferase 2)
- PLCD1 (phospholipase C delta 1)
- PNPLA2 (patatin like domain 2, triacylglycerol lipase)
- CDS1 (CDP-diacylglycerol synthase 1)
- PNLIPRP3 (pancreatic lipase related protein 3)
- CEL (carboxyl ester lipase)
- GAL3ST1 (galactose-3-O-sulfotransferase 1)
- KSR1 (kinase suppressor of ras 1)
- DGAT2 (diacylglycerol O-acyltransferase 2)
- RASGRP4 (RAS guanyl releasing protein 4)
- LIPF (lipase F, gastric type)
- PRKCI (protein kinase C iota)
- UNC13A (unc-13 homolog A)
- PLCG1 (phospholipase C gamma 1)
- CDC42BPA (CDC42 binding protein kinase alpha)
- PLPP2 (phospholipid phosphatase 2)
- PLCB1 (phospholipase C beta 1)
- ROCK2 (Rho associated coiled-coil containing protein kinase 2)
- DGKA (diacylglycerol kinase alpha)
- PLCZ1 (phospholipase C zeta 1)
- PLCD3 (phospholipase C delta 3)
- STAC3 (SH3 and cysteine rich domain 3)
- KSR2 (kinase suppressor of ras 2)
- PRKD2 (protein kinase D2)
- DGKI (diacylglycerol kinase iota)
- RASSF1 (Ras association domain family member 1)
- CIT (citron rho-interacting serine/threonine kinase)
- PRKCB (protein kinase C beta)
- PRKD1 (protein kinase D1)
- ARHGEF2 (Rho/Rac guanine nucleotide exchange factor 2)
- CDIPT (CDP-diacylglycerol--inositol 3-phosphatidyltransferase)
- ARHGAP45 (Rho GTPase activating protein 45)
- CDC42BPG (CDC42 binding protein kinase gamma)
- DGKQ (diacylglycerol kinase theta)
- PLEKHM3 (pleckstrin homology domain containing M3)
- PNLIP (pancreatic lipase)
- AKAP13 (A-kinase anchoring protein 13)
- AWAT1 (acyl-CoA wax alcohol acyltransferase 1)
- PLCH1 (phospholipase C eta 1)
- PRKD3 (protein kinase D3)
- DAGLA (diacylglycerol lipase alpha)
- PLCD4 (phospholipase C delta 4)
- CDS2 (CDP-diacylglycerol synthase 2)
- RASGRP2 (RAS guanyl releasing protein 2)
- PLCB4 (phospholipase C beta 4)
- ARAF (A-Raf proto-oncogene, serine/threonine kinase)
- SGMS2 (sphingomyelin synthase 2)
- UNC13C (unc-13 homolog C)
- CHPT1 (choline phosphotransferase 1)
- UNC13B (unc-13 homolog B)
- DGKH (diacylglycerol kinase eta)
- RAF1 (Raf-1 proto-oncogene, serine/threonine kinase)
- PLCG2 (phospholipase C gamma 2)
- BRAF (B-Raf proto-oncogene, serine/threonine kinase)
- PRKCZ (protein kinase C zeta)
- RASGRP1 (RAS guanyl releasing protein 1)
- GMIP (GEM interacting protein)
- RAPGEF2 (Rap guanine nucleotide exchange factor 2)
- PRKCG (protein kinase C gamma)
- PLEKHM1 (pleckstrin homology and RUN domain containing M1)
- TNS2 (tensin 2)
- PLCH2 (phospholipase C eta 2)
- LPL (lipoprotein lipase)
- PRKCD (protein kinase C delta)
- ARHGEF28 (Rho guanine nucleotide exchange factor 28)
- PLCE1 (phospholipase C epsilon 1)
- DAGLB (diacylglycerol lipase beta)
- DEF8 (differentially expressed in FDCP 8 homolog)
- MYO9B (myosin IXB)
- PLCB2 (phospholipase C beta 2)
- MOGAT2 (monoacylglycerol O-acyltransferase 2)
- DGKB (diacylglycerol kinase beta)
- LIPG (lipase G, endothelial type)
- DGKG (diacylglycerol kinase gamma)
- DGAT2L6 (diacylglycerol O-acyltransferase 2 like 6)
- MOGAT3 (monoacylglycerol O-acyltransferase 3)
- TRPC6 (transient receptor potential cation channel subfamily C member 6)
- DGKE (diacylglycerol kinase epsilon)
- PGS1 (phosphatidylglycerophosphate synthase 1)
- SLC27A1 (solute carrier family 27 member 1)
- TRPC7 (transient receptor potential cation channel subfamily C member 7)
- CDC42BPB (CDC42 binding protein kinase beta)
- PNLIPRP2 (pancreatic lipase related protein 2 (gene/pseudogene))
- PCYT1A (phosphate cytidylyltransferase 1A, choline)
- LIPE (lipase E, hormone sensitive type)
- PLPP1 (phospholipid phosphatase 1)
- DGKK (diacylglycerol kinase kappa)
- ROCK1 (Rho associated coiled-coil containing protein kinase 1)
- TRPC3 (transient receptor potential cation channel subfamily C member 3)
- PLPP3 (phospholipid phosphatase 3)
- PNPLA4 (patatin like domain 4, phospholipase and triacylglycerol lipase)
- VAV3 (vav guanine nucleotide exchange factor 3)
- PRKCH (protein kinase C eta)
- PLCB3 (phospholipase C beta 3)
- PRKCA (protein kinase C alpha)
- ARHGAP29 (Rho GTPase activating protein 29)
- LIPC (lipase C, hepatic type)
- AGK (acylglycerol kinase)
- PRKCE (protein kinase C epsilon)
- DGKD (diacylglycerol kinase delta)
- PRKCQ (protein kinase C theta)
